GO0050870 positive regulation of t cell activation
Mus musculus, miEAA, miRWalk GO mature

microRNAs (3):
mmu-miR-122-5p, mmu-miR-124-3p, mmu-miR-1a-3p
